# Hirschsprung disease-ganglioneuroblastoma syndrome

Organism: Homo sapiens
Source: Orphanet rare diseases and associated genes

A rare, genetic, developmental defect during embryogenesis syndrome characterized by total or partial colonic aganglionosis associated with peripheral, usually multifocal, neuroblastic tumors (ganglioneuroblastoma, neuroblastoma, ganglioneuroma). Congenital central hypoventilation syndrome, with variable severity of respiratory compromise, cardiovascular and ophthalmologic symptoms, consistent with autonomic nervous system dysfunction, is occasionally associated.

Associated genes (1):
- PHOX2B (paired like homeobox 2B): major susceptibility factor, PMID:15024693 PMID:26011159 PMID:28371199

Identifier: ORPHA:2151
Parent terms: is a Rare disease involving intestinal motility; is a Rare genetic disorder of the pupil; is a Rare disorder of the pupil
